# RNA strand annealing activity

Organism: Gallus gallus
Source: Gene Ontology annotations
Aspect: molecular function
Evidence codes: IEA electronic annotation

An activity that facilitates the formation of a complementary double-stranded RNA molecule.

Genes annotated directly (2):
- FXR1 (FMR1 autosomal homolog 1): enables, IEA
- FMR1 (Fragile X messenger ribonucleoprotein 1): enables, IEA

Identifier: GO:0033592
Parent terms: is a single-stranded RNA binding; is a catalytic activity, acting on RNA; is a annealing activity
